GOBP_REGULATION_OF_ENDOPEPTIDASE_ACTIVITY
Mus musculus, MSigDB 2026.2.Mm, GO biological process

regulation of endopeptidase activity

Exact source: GO:0052548

Members (27):
- Spock3 (sparc/osteonectin, cwcv and kazal-like domains proteoglycan 3)
- Gapdh (glyceraldehyde-3-phosphate dehydrogenase)
- Serpinb1a (serine (or cysteine) peptidase inhibitor, clade B, member 1a)
- Akirin2 (akirin 2)
- Crb2 (crumbs family member 2)
- Serpinb13 (serine (or cysteine) peptidase inhibitor, clade B (ovalbumin), member 13)
- Timp1 (tissue inhibitor of metalloproteinase 1)
- Serpinb8 (serine (or cysteine) peptidase inhibitor, clade B, member 8)
- Stfa1 (stefin A1)
- Stfa2 (stefin A2)
- Prelid1 (PRELI domain containing 1)
- Serpinb1b (serine (or cysteine) peptidase inhibitor, clade B, member 1b)
- Spink2 (serine peptidase inhibitor, Kazal type 2)
- Serpina1d (serine (or cysteine) peptidase inhibitor, clade A, member 1D)
- Sfrp2 (secreted frizzled-related protein 2)
- Serpina1e (serine (or cysteine) peptidase inhibitor, clade A, member 1E)
- Serpina1a (serine (or cysteine) peptidase inhibitor, clade A, member 1A)
- Spink6 (serine peptidase inhibitor, Kazal type 6)
- A2m (alpha-2-macroglobulin)
- Fetub (fetuin beta)
- Serpinb1c (serine (or cysteine) peptidase inhibitor, clade B, member 1c)
- Serpina1b (serine (or cysteine) preptidase inhibitor, clade A, member 1B)
- Psenen (presenilin enhancer gamma secretase subunit)
- Spink1 (serine peptidase inhibitor, Kazal type 1)
- Vsir (V-set immunoregulatory receptor)
- Renbp (renin binding protein)
- Serpine1 (serine (or cysteine) peptidase inhibitor, clade E, member 1)
